Regulator: HDAC1 (histone deacetylase 1)
Organism: Homo sapiens
Source: RegNetwork

Targets (191):
ABCB1, ALOX15, APEX1, APOC3, AR, ARID4A, ATRX, BAMBI, BAZ2A, BCL2A1, BCL3, BCOR, BIRC3, BIRC5, BRCA1, BRCA2, BRMS1, BRMS1L, BUB1, BUB1B, BUB3, CBFA2T3, CCND1, CCND2, CD1D,
CD44, CD82, CDC20, CDH1, CDKN1A, CDKN2A, CDYL, CHD1, CHD4, CLDN7, COL1A2, CREBBP, CSNK2A1, CSNK2A2, CTBP1, CXCL8, CYP3A4, CYTOR, DAXX, DDB2, DDX17, DEFB1, DHX30, DNMT1, DNMT3A,
DNMT3B, DNMT3L, E2F1, EED, EGFR, EGR1, EID2, EID2B, EIF2AK1, EPCAM, ESR1, EZH2, FKBP3, FOS, FOXG1, GAD1, GCM1, GRIN2B, HBP1, HDAC1, HDAC2, HDAC3, HDAC9, HEY2, HIC1,
HIF1A, HIF1AN, HLA-DRA, HMGCS1, HR, HSPA5, HUS1, ICAM1, IGFBP3, IKZF1, IL2, ING1, KAT5, KDM1A, KLF11, KLF4, MAD1L1, MAGEA1, MBD2, MBD3, MDM2, MECOM, MGMT, MICA, MICB,
MIER1, MMP28, MMP9, MORF4L2, MTA1, MYOD1, NCOR2, NFE4, NFKB1, NFKBIA, NOS3, NR2E3, NR2F2, NRIP1, PCNA, PEX14, PHB1, PHB2, PHF12, PHF21A, PIAS3, PIAS4, PITX2, PML, POU5F1,
PPARD, PPP2R1B, PSIP1, PTGS2, PTMA, RAD9A, RAP1A, RARB, RB1, RBBP4, RBBP7, RBL1, RBL2, RBP1, RBPJ, RBPJL, RECK, RECQL4, RELA, RELN, RFC1, RFC4, RGS10, RHOB, RUNX1,
RUNX1T1, RUNX3, RUVBL2, SALL1, SAP18, SAP30, SATB1, SENP1, SERPINB5, SETDB1, SFRP1, SIN3A, SIN3B, SMAD2, SMAD7, SNAI2, SP1, SP3, SPEN, SPP1, STAT2, STAT3, SUDS3, SUV39H1, TAL1,
TERT, TFF1, TGIF1, TGIF2, TJP1, TNFRSF10A, TOP2A, TOP2B, TP53, TPD52L1, TRIM27, TXNIP, UBE2I, ZBTB16, ZMYND11, ZNF76
